PMC6251731 F6
Homo sapiens, Enrichr library PFOCR Pathways 2023

Study: PMC6251731
Set type: genes read from a pathway figure of a published paper
Resource: https://pfocr.wikipathways.org/

Genes (12):
GDF15, GRB2, IK, ILK, MCL1, MDM2, MTOR, NANOG, PTEN, RHOB, TOX2, TSC2
